# PMC8967035-pone.0262378.s009.xlsx-CPI1612 50 nM down-MCF7

Organism: Homo sapiens
Source: Enrichr library Rummagene signatures
Set type: gene sets mined from supplementary tables of open-access papers
Resource: https://rummagene.com/

Labelled down (1893):
A2M A4GALT ABCA1 ABCA12 ABCA2 ABCA4 ABCB4 ABCB9 ABCC1 ABCC3 ABCC4 ABCC5 ABCG1 ABCG2 ABHD11 ABHD17C ABLIM3 ABTB2 ACACA ACACB ACAP3 ACKR3 ACOX3 ACP3 ACSL3
ACSS1 ACTL10 ACY1 ADAM15 ADAM2 ADAMTS1 ADAMTS19 ADAMTSL3 ADAP1 ADCY5 ADCY6 ADCY9 ADGRB2 ADGRD1 ADGRE2 ADGRE5 ADGRF4 ADGRG1 ADGRG6 ADGRL1 ADGRL2 ADM2 ADORA1 ADORA2A ADORA2B
ADRA1B ADRA2A ADRA2C AEN AFAP1 AFF2 AGAP2 AGPAT2 AGPS AGR2 AGR3 AGRN AGTR1 AHNAK AHR AHRR AIFM3 AJAP1 AJM1 AK4 AK4P3 AKAP1 AKAP12 AKNAD1 AKT1
ALDH1A2 ALDH1A3 ALDH1B1 ALDH3B1 ALDH3B2 ALKBH2 ALPK3 ALS2CL AMER1 AMIGO2 AMOTL1 AMPD2 AMZ1 ANGPT4 ANGPTL4 ANK1 ANK3 ANKMY1 ANKRD13B ANKRD22 ANKRD23 ANKRD29 ANKRD34A ANKRD35 ANKRD50
ANO9 ANPEP ANXA11 ANXA9 AOPEP AP5B1 APBB2 APOBR APOL1 APOL2 AQP3 AR ARAP1 ARC ARFGEF1 ARFGEF3 ARHGAP10 ARHGAP12 ARHGAP24 ARHGAP29 ARHGAP30 ARHGAP32 ARHGAP42 ARHGAP8 ARHGEF10L
ARHGEF16 ARHGEF19 ARHGEF3 ARHGEF38 ARHGEF6 ARID3A ARID5B ARL4A ARMC9 ARRB1 ARRDC1 ARSG ARTN ASAP3 ASB3 ASCL2 ASIC1 ASPDH ASPNAT ATIC ATOH8 ATP11C ATP1B1 ATP2A3 ATP2B1
ATP6V0A4 ATP6V0D2 ATP6V1C2 ATP7B ATP8A1 ATP8B1 ATP8B2 ATXN1 AUTS2 AVPI1 AXIN2 AZGP1 B3GALT5 B3GNT3 B3GNT5 B4GALNT3 B4GALNT4 B4GALT1 BAG1 BAG3 BAHCC1 BAMBI BANK1 BARX2 BASP1
BATF BBC3 BCAR3 BCAS1 BCAS3 BCL2 BCL3 BCL6 BCL9 BCL9L BCO1 BCOR BDKRB2 BEND3 BHLHA15 BHLHE40 BICDL1 BIK BLK BLNK BLVRA BMERB1 BMF BMP5 BMP7
BOK BRINP2 BRINP3 BTG1 BTG2 BUB1B-PAK6 BZW2 C1QTNF1 C1QTNF6 C2CD4C C2CD4D C3 C5AR2 CA11 CA12 CA2 CA4 CAB39L CABLES1 CACFD1 CACHD1 CACNA1H CACNA1I CACNB2 CACNB3
CACNG4 CADPS2 CALHM2 CALML5 CAMK1D CAMK1G CAMK2N1 CAMKK1 CAMSAP3 CAP2 CAPN12 CAPN13 CAPN9 CARD14 CASKIN2 CASZ1 CBFA2T3 CBR3 CBX2 CBX6 CCDC102A CCDC125 CCDC159 CCDC170 CCDC183
CCDC33 CCDC57 CCDC68 CCDC78 CCDC83 CCDC85C CCDC88C CCDC89 CCDC9B CCN5 CCND1 CCR1 CCSER1 CD14 CD22 CD24 CD276 CD44 CD55 CD9 CDC25B CDC42EP1 CDC42EP2 CDC42EP4 CDC42SE1
CDH1 CDH11 CDH18 CDH26 CDH3 CDH5 CDK18 CDK6 CDV3 CDYL CDYL2 CEACAM1 CEACAM21 CEACAM5 CEACAM6 CEACAM7 CEBPA CEBPB CECR2 CELF3 CELSR1 CELSR2 CEMIP2 CEP290 CERK
CERS4 CFAP206 CFAP45 CFAP61 CFAP73 CGN CHD3 CHD4 CHD5 CHDH CHN2 CHRD CHRM1 CHST11 CHST15 CIB3 CIITA CISH CITED2 CITED4 CLCF1 CLCN6 CLDN3 CLDN4 CLDN7
CLDN9 CLEC2D CLEC3A CLEC7A CLIC1 CLIP4 CLMN CLMP CLN3 CLUH CMBL CNN2 CNNM1 CNNM3 CNNM4 CNOT12 COBL COBLL1 COL4A1 COL9A2 COMT COMTD1 CORO2A CPNE2 CPNE7
CPT1A CRACD CRACDL CRACR2A CRACR2B CRAT CREB3L4 CREG2 CRIM1 CRIP2 CRYBG1 CSAD CSF2RA CSMD3 CSPG4 CSRNP1 CSTA CTBP2 CTDSP1 CTDSP2 CTRL CTXN1 CUEDC1 CXCL12 CXCL14
CXCR4 CXXC4 CXXC5 CYB561 CYP1A1 CYP1B1 CYP24A1 CYP26A1 CYP2B6 CYP2J2 CYP4B1 CYP4F22 DACH1 DAPK2 DBN1 DBNDD1 DBNDD2 DBP DCAF4 DCAF4L1 DCAF4L2 DCLK1 DCPH1 DCST1 DDAH2
DDIT4 DDIT4L DDR1 DDX60 DEGS1 DEGS2 DENND2D DEPTOR DESI1 DHCR7 DHRS3 DISC1 DKK1 DLC1 DLG3 DLG4 DLG5 DLX1 DLX2 DLX3 DLX4 DMP1 DNAAF1 DNAJC12 DNAJC22
DNASE1 DNMBP DNPEP DOCK10 DOCK2 DOCK5 DOCK8 DOK7 DOP1B DRAM1 DRD1 DSC2 DSCAM DSP DTNA DTX3L DUSP16 DUSP2 DUSP4 DUSP5 DUSP8 E2F2 E2F5 EBF4 ECE1
EDA2R EDN1 EEF1AKMT4 EEIG1 EEIG2 EFEMP1 EFHD1 EFNA1 EFNA3 EFNA5 EFNB2 EFR3B EGFL8 EGLN3 EGR3 EHBP1L1 EHF ELAPOR1 ELF3 ELF4 ELF5 ELL3 ELOVL2 ELOVL5 ELP2
EME2 EML3 EML5 EMP2 EMX1 ENC1 ENG ENO3 ENPP1 ENTPD2 ENTPD6 ENTPD8 ENTREP1 EPAS1 EPB41L1 EPB41L2 EPB41L5 EPHA2 EPHA3 EPHA4 EPHA7 EPHB4 EPN3 EPS15 EPS8
EPS8L1 EPS8L2 ERBB2 ERBB3 ERF ERGIC1 ERMP1 ESPN ESR1 ESRP1 ESRP2 ESRRA ETV6 EVL EVPL F12 FADS1 FADS2 FAM107B FAM110A FAM110B FAM110C FAM131C FAM167A FAM174B
FAM178B FAM227A FAM234B FAM241A FAM43A FAM53B FAR2 FASN FAT1 FAT4 FBLIM1 FBP1 FBRSL1 FBXL8 FCMR FDFT1 FGD3 FGD5 FGF18 FGF23 FGFR1 FGFR2 FGFR3 FGFR4 FGFRL1
FHIP2A FHIP2B FHL2 FILIP1L FJX1 FKBP10 FLNB FLRT2 FLRT3 FLT3 FLVCR2 FMNL1 FN1 FNBP1L FOS FOSL1 FOSL2 FOXA1 FOXC1 FOXH1 FOXI1 FOXO6 FOXP1 FOXP2 FOXP4
FRAT2 FREM2 FRK FRMD3 FRMD4A FRMD6 FSBP FSTL3 FSTL4 FSTL5 FUT8 FUT9 FXYD3 FZD2 FZD5 G6PD GAB1 GAB2 GAB4 GADD45B GADD45G GALM GALNT15 GALNT16 GALNT3
GALNT6 GALNT7 GALNTL6 GARNL3 GAS2L1 GATA2 GATA3 GATA4 GBP1 GBP2 GBP3 GCNT4 GCOM1 GDF15 GDPD3 GDPD5 GEM GFRA1 GHR GJA1 GLIS2 GLUL GMPR GNA14 GNAI1
GNAO1 GNB1L GNL3 GOLGA7B GPAT3 GPD1L GPER1 GPM6A GPM6B GPR139 GPR157 GPR160 GPR173 GPR37 GPR37L1 GPR68 GPR75-ASB3 GPR87 GPRC5A GPRC5C GPRIN3 GRAMD1A GRAMD2A GRAMD4 GRB14
GRB7 GREB1 GREP1 GRHL1 GRHL2 GRHL3 GRIK3 GRIN1 GRINA GRIP1 GRM4 GRPR GSE1 GSR GSTM1 GSTM5 GTF2IRD1 GUCY1A2 GULP1 H2BC26 H3C13 H3C14 H3C15 HACD4 HAGHL
HCAR1 HCAR2 HCAR3 HCN2 HDAC10 HDAC7 HDAC9 HEBP1 HEG1 HES1 HEY1 HID1 HILPDA HIP1R HIVEP1 HIVEP2 HIVEP3 HK1 HK2 HMCN1 HMGA1 HMGCLL1 HNRNPDL HOOK2 HOXB2
HOXB3 HOXC11 HOXC13 HOXD10 HOXD8 HPDL HR HRH3 HRK HS6ST2 HS6ST3 HSBP1L1 HSD11B2 HSF4 HSH2D HSPA1L HSPB1 HTR1D HYAL2 ICA1 ICAM5 ICOSLG ID3 IDUA IER2
IER3 IER5 IER5L IFFO2 IFI44 IFI44L IFIT2 IFIT3 IFITM10 IFT122 IFT140 IGDCC3 IGF1R IGF2BP2 IGFBP3 IGFBP4 IGFBP5 IGFL2 IGFL3 IGFL4 IGSF3 IGSF9 IKZF2 IL17C IL17RE
IL1R1 IL20 IL20RA IL4R IL6R IMPDH1 INF2 INHA INHBB INPP4B INPP5J INSIG1 INSR INSYN1 IQANK1 IQCE IQSEC2 IRF2 IRF2BP2 IRF2BPL IRS1 IRS2 IRX3 IRX5 ISG20
ITGA10 ITGA2 ITGA5 ITGB4 ITGB5 ITGB6 ITPK1 ITPKA ITPKC ITPR2 ITPRID1 ITPRIPL2 ITSN1 JADE2 JAG1 JAG2 JAK1 JAK3 JARID2 JAZF1 JUNB JUP KALRN KAT2B KAT6B
KAZALD1 KCNE4 KCNF1 KCNG3 KCNH1 KCNH2 KCNJ11 KCNJ2 KCNJ3 KCNK1 KCNK12 KCNK15 KCNK2 KCNK3 KCNK6 KCNN4 KCNQ4 KCTD15 KDM6B KHNYN KIAA0319 KIAA1217 KIAA1614 KIF12 KIF13A
KIF13B KIFC2 KIFC3 KITLG KLF10 KLF11 KLF16 KLF3 KLF4 KLF5 KLF6 KLF9 KLHDC7A KLHL13 KLHL4 KLK6 KLRD1 KMT5C KREMEN2 KRT12 KRT15 KRT18 KRT19 KRT20 KRT40
KRT7 KRT80 KRT83 KRT86 KYNU L1CAM L3HYPDH LAD1 LAG3 LAMA3 LAMA5 LAMB1 LAMB2 LAMB3 LARGE1 LARP1 LASP1 LBHD1 LCP1 LDLR LDLRAD3 LDLRAD4 LENG8 LENG9 LFNG
LHFPL2 LHX1 LHX4 LIF LIN7A LINGO1 LIPH LITAF LLGL2 LMCD1 LMNTD1 LMO1 LMO3 LMO4 LMOD1 LMTK1 LMTK3 LMX1B LOXL1 LPCAT4 LPIN1 LRATD1 LRATD2 LRFN1 LRFN2
LRFN4 LRFN5 LRG1 LRIG1 LRP10 LRP2 LRP5 LRP8 LRRC15 LRRC26 LRRC4 LRRC4C LRRC73 LRRC75B LRRN2 LRRTM4 LTBP3 LTBP4 LTBR LURAP1L LUZP2 LXN LY6D LYN LYPD1
LYPD3 LYPD6B LZTS2 MAB21L4 MACC1 MACIR MAFA MAFB MAFK MAG MAGI1 MALL MALRD1 MAML3 MAMLD1 MAN1A1 MAOA MAOB MAP3K8 MAP7D1 MAPK11 MAPK15 MAPK4 MARCKS MAT2A
MB21D2 MBNL2 MBOAT1 MBP MCF2L MCIDAS MCRIP2 MECOM MED13L MEF2D MEGF6 MEGF9 MET METRNL MGLL MGP MGST1 MID1IP1 MID2 MIDEAS MIDN MISP MISP3 MLLT3 MLLT6
MLPH MMEL1 MMP11 MMP15 MMP16 MMP17 MMP9 MNT MOV10 MPP3 MPP7 MPPED2 MPZL2 MREG MST1R MSX2 MT1X MT2A MTA3 MTCP1 MTSS2 MTUS1 MUC1 MUC16 MUC5AC
MUC5B MYADM MYB MYBBP1A MYCL MYCLP1 MYLIP MYO10 MYO16 MYO18A MYO1B MYO1C MYO3B MYO5B MYOF MYORG MYPN MYZAP MZB1 N4BP3 NAALADL2 NAB2 NACC2 NAT1 NAT2
NAV1 NBEA NBEAL2 NCALD NCAM2 NCKAP5 NCOA3 NCOR2 NDST1 NDST4 NEBL NECAB1 NECTIN1 NECTIN2 NECTIN4 NEDD4L NEDD9 NEK5 NEK6 NEK8 NES NET1 NEURL1 NFATC4 NFIA
NFIB NFIC NFKBIA NFKBIZ NHERF1 NHERF2 NHS NHSL3 NIBAN2 NINJ1 NOL3 NOL4L NOL6 NOP16 NOS1AP NOS3 NOTCH1 NOTCH3 NOXA1 NPDC1 NPNT NPY1R NPY5R NR1D1 NR2F2
NR2F6 NR3C1 NR4A1 NR6A1 NRARP NRBP2 NRCAM NREP NRIP1 NRK NRL NRP1 NT5E NTN4 NTRK2 NTSR1 NUAK1 NUDT4 NUDT8 NVL NYNRIN OASL OBSCN OBSL1 ODC1
OGFR OLFM2 OPHN1 OSBPL10 OSGIN1 OSR2 OVOL1 OVOL2 OXTR P2RX2 P2RX4 P2RY2 P2RY6 PABPC1L2B PACSIN3 PADI2 PADI3 PAK4 PAK6 PALM3 PAQR5 PAQR7 PARD3 PARD6B PARP9
PATJ PATZ1 PBX1 PCDH1 PCDH10 PCDH19 PCDH7 PCDH8 PCDH9 PCDHAC2 PCED1B PCOLCE PCSK6 PDCD4 PDE3B PDE4A PDE4B PDE4D PDE8A PDGFA PDGFB PDGFC PDLIM2 PDLIM5 PDZRN3
PELI2 PER2 PER3 PERM1 PERP PEX11A PGAP6 PGGHG PGM5 PHEX PHF21B PHLDA1 PHLDA2 PHLDB1 PHLDB2 PHLDB3 PHYHD1 PIEZO1 PIK3C2B PIK3C2G PIK3IP1 PIK3R1 PIK3R3 PIM3 PIP4K2A
PISD PITPNC1 PITPNM1 PITPNM2 PITPNM3 PITX1 PKD1L2 PKDCC PKIA PKP1 PKP3 PKP4 PLA2G4F PLAU PLCB3 PLCB4 PLCD3 PLCH1 PLCXD3 PLD2 PLEC PLEKHA2 PLEKHA6 PLEKHA7 PLEKHF1
PLEKHF2 PLEKHG2 PLEKHG3 PLEKHG6 PLEKHH1 PLEKHH2 PLEKHH3 PLEKHN1 PLEKHS1 PLK2 PLK3 PLLP PLPP2 PLPP3 PLXNA2 PLXNA3 PLXNA4 PLXNB1 PLXNB2 PLXNB3 PLXNC1 PLXND1 PMEPA1 PMP22 PNPLA7
PODXL POLI POLR1G POLR2M POU2AF3 POU2F3 PPAN PPAN-P2RY11 PPARGC1B PPEF1 PPFIA2 PPFIA3 PPFIBP2 PPL PPM1H PPM1J PPP1R13L PPP1R14B PPP1R16A PPP1R18 PPP1R3B PPP1R3C PPP1R9B PPP3CA PPRC1
PPT2 PRAG1 PRDM16 PRDM7 PRDM9 PRICKLE1 PRICKLE2 PRICKLE3 PRKAR1B PRKCD PRKCE PRKCH PRLR PROCA1 PRODH PROM2 PRR15 PRR15L PRR19 PRR36 PRR5 PRR7 PRRG3 PRRT1B PRRT2
PRRT3 PRSS22 PRSS23 PRSS8 PRTG PRXL2A PRXL2B PSCA PSD3 PSD4 PSG1 PSG3 PSG4 PSG6 PSG7 PSG8 PSG9 PTGES PTH1R PTHLH PTK6 PTPRF PTPRH PTPRJ PTPRK
PTPRQ PUS1 PUS10 PUS7 PWWP2B PXN QPRT RAB11FIP4 RAB15 RAB17 RAB20 RAB26 RAB27B RAB31 RAB37 RAB3D RAC3 RAI1 RALB RALGPS2 RAMP3 RAP1GAP RAP1GAP2 RAP2C RAPGEF3
RAPH1 RARA RARG RASA3 RASAL1 RASD1 RASEF RASSF10 RASSF3 RASSF8 RBBP8NL RBL2 RBM47 RBPMS RCAN3 RCC2 RCN3 REL REM2 REPIN1 RERG RERGL RET RETREG1 RFTN1
RFX5 RGL2 RGS16 RGS22 RGS8 RHBDF1 RHBDL3 RHBG RHOB RHOBTB1 RHOBTB3 RHOD RHOF RHOH RHOU RHOV RHPN1 RHPN2 RHPN2P1 RIN1 RIN2 RINL RIPOR1 RMND1 RNASE10
RND3 RNF103 RNF144B RNF145 RNF152 RNF207 RNF208 RNF213 RNF223 RNF224 RNF43 RNF44 ROR2 RORC RPRM RPS6KA1 RRS1 RTKN RTL8A RTL8B RTL8C RTN4RL1 RUNDC3B RUNX1 RUNX2
RUSC1 RXRA S100A14 S100A16 S1PR3 S1PR5 SACK1A SACK1B SACK1H SAG SALL4 SAMD1 SAMD10 SAMD11 SAPCD1 SAPCD2 SATL1 SBNO2 SCARA3 SCARB1 SCART1 SCD SCG2 SCIN SCN1B
SCNN1A SCUBE2 SCX SDC1 SDC3 SDC4 SDK2 SEC14L1 SELENBP1 SELENOP SEMA3B SEMA3C SEMA3E SEMA3F SEMA4C SEMA6A SEMA6B SERHL SERHL2 SERPINE1 SERTAD3 SERTAD4 SESTD1 SETBP1 SGCG
SGK1 SGSM2 SH2B2 SH2D4A SH2D5 SH3BP2 SH3BP4 SH3BP5 SH3GLB2 SHANK2 SHB SHH SHISA2 SHISA5 SHISA9 SHLD2 SHROOM2 SHROOM3 SIDT1 SIGIRR SIGLEC15 SIPA1 SIPA1L3 SIRPA SIRT5
SIX4 SIX5 SLC11A2 SLC12A2 SLC12A4 SLC12A5 SLC15A3 SLC16A3 SLC19A1 SLC1A2 SLC1A5 SLC22A4 SLC22A5 SLC24A3 SLC25A29 SLC25A43 SLC25A45 SLC27A6 SLC28A1 SLC29A1 SLC29A2 SLC29A3 SLC2A10 SLC2A6 SLC34A3
SLC35A3 SLC35C1 SLC35D4 SLC35E2A SLC35E2B SLC38A1 SLC38A12 SLC38A2 SLC39A10 SLC39A6 SLC39A8 SLC3A2 SLC40A1 SLC43A2 SLC44A2 SLC45A3 SLC4A10 SLC4A3 SLC4A8 SLC5A6 SLC5A8 SLC6A12 SLC6A14 SLC6A17 SLC6A19
SLC6A20 SLC6A6 SLC6A9 SLC7A11 SLC7A2 SLC7A5 SLC7A6 SLC7A8 SLC9A1 SLC9A2 SLC9A7 SLCO4A1 SLCO4C1 SLFNL1 SLIT2 SLITRK1 SLITRK6 SMAD3 SMAD6 SMAD7 SMAGP SMIM1 SMIM14 SMIM5 SMTNL2
SNAI1 SNAI2 SNAP25 SNX25 SNX33 SOCS3 SOX12 SOX13 SOX18 SOX2 SOX4 SOX9 SP6 SPACA6 SPAG16 SPAG4 SPATA13 SPDEF SPEG SPHK1 SPINT1 SPIRE2 SPN SPNS2 SPOCD1
SPRY1 SPSB1 SPTB SPTBN2 SPTSSB SRCIN1 SREBF1 SRGAP1 SRRM3 SRXN1 SSBP2 SSBP4 SSH3 ST3GAL1 ST3GAL4 ST6GALNAC2 ST6GALNAC4 ST6GALNAC5 ST8SIA4 ST8SIA6 STARD10 STARD13 STARD4 STC1 STC2
STEAP3 STEAP4 STING1 STK11IP STMND1 STOM STON1 STON1-GTF2A1L STON2 STPG3 STRA6 STX1A SULF1 SULF2 SULT1A1 SULT1A2 SULT1A3 SULT1A4 SULT2B1 SUSD2 SUSD3 SV2B SVIL SYDE2 SYNGAP1
SYNGR1 SYNGR2 SYNJ2 SYNPO2 SYT1 SYT12 SYT17 SYT7 SYTL1 SYTL2 SYTL4 SYTL5 TACC1 TACSTD2 TANC2 TAPBP TARBP1 TBC1D17 TBC1D30 TBC1D4 TBC1D9 TBKBP1 TBL1X TBL1XR1 TBL1Y
TBX2 TBX3 TBX6 TC2N TCAF2 TCAF2C TCEA3 TCF7 TCF7L1 TCHH TEAD1 TEAD2 TEAD3 TEAD4 TENM3 TENT5A TENT5C TERT TESMIN TET3 TEX14 TEX19 TFAP2A TFAP2C TFAP4
TFPI TFPI2 TGFB1 TGFB2 TGFB3 TGFBI TGFBR2 TGFBR3 TGIF1 TGIF2 TH THBS1 THEM5 THEM6 THRA THRB TIGD5 TIMP3 TINAGL1 TINCR TJP2 TJP3 TLCD1 TLE1 TLE2
TLE3 TM4SF1 TMC6 TMC8 TMCC3 TMCO6 TMEM131L TMEM132A TMEM135 TMEM150C TMEM164 TMEM184A TMEM205 TMEM229B TMEM268 TMEM37 TMEM45B TMEM51 TMEM63A TMEM64 TMEM87B TMPRSS13 TMPRSS2 TMPRSS3 TMTC1
TMTC2 TNC TNFAIP2 TNFRSF11B TNFRSF12A TNFRSF18 TNFRSF1A TNFRSF21 TNFRSF25 TNFSF10 TNK2 TNNI1 TNRC18 TNS1 TNS2 TNS3 TNS4 TOB1 TOR4A TP53I11 TP53INP2 TPBG TPCN1 TPD52 TPD52L1
TPM4 TPO TRAF3IP2 TRAF4 TRAF5 TRERF1 TRIB1 TRIB3 TRIM16 TRIM16L TRIM17 TRIM3 TRIM46 TRIM47 TRIM54 TRIM56 TRIM65 TRIP10 TRIP6 TRIQK TRPM4 TRPS1 TSC22D1 TSC22D3 TSEN54
TSKU TSPAN1 TSPAN14 TSPAN15 TSPAN5 TSPAN9 TSPEAR TTC39A TTC39C TTC6 TTC9 TTYH1 TUFT1 TULP4 TWIST1 TWNK TXLNB TYRO3 UAP1L1 UBALD1 UBE2H UBE2QL1 UBL3 UBL4A UBQLN4
UBTF UGCG UGDH UGT1A6 UGT2B10 UGT2B11 UGT2B15 UGT2B17 UGT2B28 UGT2B4 UGT2B7 ULK1 UNC13D UNC5A UNC5C UNC5CL UNC80 USP3 UST UTP18 VASN VASP VAT1L VAV2 VAV3
VCAN VDR VEGFA VEGFB VEGFC VEPH1 VIM VIPR1 VIPR2 VLDLR VPS37C VSIG10 VTCN1 VWA7 VWCE WDFY2 WDR43 WDR90 WDSUB1 WFIKKN1 WIPF1 WNK2 WNT10B WNT2B WNT3
WNT3A WNT4 WNT6 WNT7B WNT9A XBP1 XKRX YBX2 YPEL3 ZBTB10 ZBTB2 ZBTB42 ZBTB7A ZBTB7B ZC3H12A ZDHHC1 ZFHX3 ZFP36 ZFP36L1 ZFP36L2 ZFPM1 ZFTA ZG16B ZHX2 ZIC2
ZMIZ1 ZNF239 ZNF296 ZNF362 ZNF395 ZNF444 ZNF467 ZNF469 ZNF488 ZNF608 ZNF703 ZNF704 ZNF710 ZNF750 ZNF804A ZNRF1 ZNRF2 ZYX

Study: PMC8967035
